adenyl deoxyribonucleotide binding
Rattus norvegicus, Gene Ontology annotations

Binding to an adenyl deoxyribonucleotide, any compound consisting of adenosine esterified with (ortho)phosphate or an oligophosphate at any hydroxyl group on the deoxyribose moiety.

Identifier: GO:0032558
Parent terms: is a adenyl nucleotide binding; is a purine deoxyribonucleotide binding
Child terms with annotated genes: dATP binding (4)
Aspect: molecular function
Evidence codes: IEA electronic annotation; ISO sequence orthology

Genes annotated directly (1):
- Trex1 (three prime repair exonuclease 1): enables, IEA; ISO

Further genes annotated to more specific terms (4):
- Hsp90aa1 (heat shock protein 90 alpha family class A member 1)
- Hsp90ab1 (heat shock protein 90 alpha family class B member 1)
- H1f4 (H1.4 linker histone, cluster member)
- St13 (ST13, Hsp70 interacting protein)
